cellular response to gamma radiation
Sus scrofa, Gene Ontology annotations

Any process that results in a change in state or activity of a cell (in terms of movement, secretion, enzyme production, gene expression, etc.) as a result of a gamma radiation stimulus. Gamma radiation is a form of electromagnetic radiation (EMR) or light emission of a specific frequency produced from sub-atomic particle interaction, such as electron-positron annihilation and radioactive decay. Gamma rays are generally characterized as EMR having the highest frequency and energy, and also the shortest wavelength, within the electromagnetic radiation spectrum.

Identifier: GO:0071480
Parent terms: is a response to gamma radiation; is a cellular response to ionizing radiation
Aspect: biological process
Evidence codes: IBA biological aspect of ancestor; IEA electronic annotation

Genes annotated directly (2):
- ATM (ATM serine/threonine kinase): involved in, IBA; IEA
- TMEM109 (transmembrane protein 109): involved in, IEA; IBA

Genes annotated directly: involved in, IEA (11):
- ATR (ATR serine/threonine kinase)
- EGR1 (early growth response 1)
- HSF1 (heat shock transcription factor 1)
- MAP3K20 (mitogen-activated protein kinase kinase kinase 20)
- MDM2 (MDM2 proto-oncogene)
- RPL26 (ribosomal protein L26)
- TSPYL5 (TSPY like 5)
- WRN (WRN RecQ like helicase)
- XRCC5 (X-ray repair cross complementing 5)
- XRCC6 (X-ray repair cross complementing 6)
- YAP1 (Yes1 associated transcriptional regulator)
